# NFYA (nuclear transcription factor Y subunit alpha)

Organism: Homo sapiens
Source: ChEA3 tissue library, pancreas
Content: genes co-expressed with the factor in samples of this tissue

Co-expressed genes (300):
CNOT6 TFCP2 UBTD2 MAPK14 PARP1 ZNF146 WWC2 CAPRIN1 HNRNPUL2-BSCL2 GANAB OXSR1 CS ZNF740 NONO METAP1 CBX1 POLR3B USP28 E2F3 AMMECR1L CERS2 PREP SMARCAL1 TSLIG3B UBP1
TCF12 CNOT1 AGPS G3BP1 GSPT1 USP32 ZBTB9 NUP153 GMCL1 VANGL1 FTSJ3 GTF2A1 JRKL ZNF449 JADE3 JPT2 HEATR6 KDM4A MED1 TRIM5 LARP4 MED20 INTS7 ZW10 NUP160
UBE2E1 PAK2 SEPTIN2 STAU1 PICALM XRCC5 HIF1AN HNRNPH3 SEPTIN10 POLDIP3 NUP50 UBFD1 C6orf62 NOTCH2 PSEN1 PGD TMEM123 HNRNPA1 YWHAG YWHAZ LAMC1 ISY1-RAB43 LDAH MAT2B IDE
DROSHA USP10 DDX23 TRMT1L NEDD1 TRIM25 RPAP3 NT5C2 LBR ZNF184 ZNF354C WDCP ADO SLC30A6 CPOX CDK2 ZNF45 DCAF7 RALGAPB TTI1 CCDC117 ACTR3 SSRP1 SNRNP200 KPNA1
UGP2 EIF4EBP2 ZKSCAN4 ANKRD40 CTNND1 RPE SRP68 TSLIG3A PDS5A SCYL2 ZNF260 CKAP5 IPO8 B4GALT5 TRIM32 IARS2 ASXL2 FAM168A PCYT1A GABPA ATP11B HNRNPUL2 KDM1A AP3M1 SLC38A1
ABCB10 EXOC6B GTF2E1 MAP3K7 HACD2 OSBPL11 CHMP7 IPO5 CUL1 RYK AMOTL1 ARNT TARDBP ADSS2 DCAF1 DLST STIMATE RALB IPO11 KIAA1191 PGM2 CRKL MTNAP1 NOMO1 AP2B1
VIPAS39 CNOT11 MAPK1 SERTAD2 STRN SUPT16H EIF2S3 PUM2 CLIC4 XPO7 HNRNPA3 MSL2 IQGAP1 ZMYM4 DDX3X CHAMP1 PARP4 ACTR2 HEATR1 RDX SYNCRIP CORO1C RMI1 HMGN4 PUDP
METTL4 EEF1A1 PRRG1 MGAT5 TNPO3 SEC24C DDX42 NHEJ1 SMIM13 ADIPOR2 RP11-453E17.3 ZFYVE1 ADAM9 PITPNB TOP2B IMMT DCAF17 YTHDF3 PGBD1 CDK19 METTL13 PIGCP1 SRSF1 IGLV5-52 ADAM17
ADGRA3 TNFAIP1 PPIL1 LMBR1 MARS2 PIK3CA ZBTB2 CAB39 YWHAE BRPF3 ALKBH8 PHF10 PLEKHA8 HPS3 SLC71A2 DLAT MTMR1 CAP1 DHX15 MCMBP EIF4E2 WDR48 HNRNPU CYFIP1 ARHGAP19
SLC41A1 GPR107 EDC3 STT3A SEPHS1 RAD21 UBE2Z LANCL1 SLC25A24 NEK7 YAP1 CSTF2T MFAP3 ZBTB39 CD2AP POLR1B CASC3 ZNF202 QKI RPS6KC1 TFDP1 PANX1 FIGNL1 CREB1 SMARCC1
ANKFY1 OBI1 DNAJC13 RPN2 TEAD1 PPP2R5E COPG2 ERLIN1 KLHL5 ADAM10 WBP1LP2 CDC23 ZNF852 EXT1 RAP2A FAM120B HNRNPF HNRNPA2B1 CLINT1 POGK ZSWIM3 OSBP NCOA5 SMC1A COPB2
XRN2 CSNK2A1 ZKSCAN8P1 POT1 MTOR LGR4 PLS3 CTR9 RBBP9 UBE2H CSE1L DYNC1I2 LTA4H TOMM40L DCAF12 FKTN LARP4B FZD6 TVP23C-CDRT4 MCM3 APEX1 TMPO GEMIN5 ZNF625-ZNF20 AIDA
